GO term: mRNA splicing, via spliceosome
Species: Saccharomyces cerevisiae S288C
Database: Gene Ontology annotations
Description: The joining together of exons from one or more primary transcripts of messenger RNA (mRNA) and the excision of intron sequences, via a spliceosomal mechanism, so that mRNA consisting only of the joined exons is produced.
Identifier: GO:0000398
Synonyms: nuclear mRNA splicing, via spliceosome
Parent terms: is a RNA splicing, via transesterification reactions with bulged adenosine as nucleophile; is a mRNA processing
Child terms with annotated genes: spliceosomal complex assembly (55); alternative mRNA splicing, via spliceosome (1); spliceosomal snRNP assembly (24); spliceosomal complex disassembly (6); spliceosomal conformational changes to generate catalytic conformation (24); mRNA cis splicing, via spliceosome (38); spliceosome-depend formation of circular RNA (1)
Aspect: biological process
Evidence codes: IBA biological aspect of ancestor; IC inferred by curator; IDA direct assay; IEA electronic annotation; IGI genetic interaction; IMP mutant phenotype; IPI physical interaction; ISA sequence alignment; ISO sequence orthology; ISS sequence or structural similarity; NAS non-traceable author statement; TAS traceable author statement

Genes annotated directly (108):
- BRR2 (ATP-dependent RNA helicase BRR2): involved in, NAS PMID:11720284; NAS PMID:23742842
- BUD13 (Bud13p): involved in, IDA PMID:15565172; NAS PMID:16618970; NAS PMID:23742842
- BUD31 (U2 snRNP complex subunit BUD31): involved in, IPI with PRP22 PMID:15303280; IPI with PRP8 PMID:15303280; IPI with SNU114 PMID:15303280; IPI with PRP19 PMID:15303280; 3 more
- CBC2 (nuclear cap-binding protein subunit CBC2): involved in, IMP PMID:8682299; IDA PMID:8811086; IBA
- CDC40 (Cdc40p): involved in, NAS PMID:23742842; IEA; IBA
- CEF1 (Cef1p): involved in, IMP PMID:10092627; NAS PMID:16357217; NAS PMID:23742842; IEA; 1 more
- CLF1 (Clf1p): involved in, NAS PMID:16357217; NAS PMID:23742842; IEA; IBA
- CUS1 (U2 snRNP complex subunit CUS1): involved in, NAS PMID:15565172; IPI with IST3, RDS3 PMID:16314500; NAS PMID:16618970; NAS PMID:23742842; 1 more
- CUS2 (U2 snRNP complex subunit CUS2): involved in, NAS PMID:16618970; IEA
- CWC15 (U2-type spliceosomal complex subunit CWC15): involved in, IGI with PRP19 PMID:11884590; NAS PMID:23742842; IEA; ISS
- CWC2 (active spliceosome conformation promoter CWC2): involved in, IMP PMID:12088152; NAS PMID:23742842
- CWC21 (U2-type spliceosomal complex subunit CWC21): involved in, IGI with BUD13 PMID:19789211; IGI with ISY1 PMID:19789211; IMP PMID:19789211; NAS PMID:23742842
- CWC22 (U2-type spliceosomal complex subunit CWC22): involved in, IDA PMID:20956557; NAS PMID:23742842
- CWC23 (U2-type spliceosomal complex subunit CWC23): involved in, NAS PMID:23742842
- CWC24 (U2-type spliceosomal complex subunit CWC24): involved in, IMP PMID:23029180; NAS PMID:23742842; IBA
- CWC25 (U2-type spliceosomal complex subunit CWC25): involved in, IDA PMID:19935684; NAS PMID:23742842
- CWC27 (putative peptidylprolyl isomerase CWC27): involved in, NAS PMID:23742842
- DBR1 (RNA lariat debranching enzyme): involved in, IMP PMID:24919400; IBA
- DIB1 (U4/U6-U5 snRNP complex subunit DIB1): involved in, IMP PMID:10610776; IMP PMID:11720284; NAS PMID:11720284; IEA; 1 more
- DRN1 (Drn1p): involved in, IMP PMID:24919400; IBA
- ECM2 (Pre-mRNA-splicing factor ECM2): involved in, NAS PMID:23742842; IGI with LSR1 PMID:9528778
- HSH155 (U2 snRNP complex subunit HSH155): involved in, NAS PMID:15565172; IPI with IST3, RDS3 PMID:16314500; NAS PMID:16618970; NAS PMID:23742842
- HSH49 (U2 snRNP complex subunit HSH49): involved in, NAS PMID:15565172; IPI with IST3, RDS3 PMID:16314500; NAS PMID:16618970; IMP PMID:9436903; 1 more
- HUB1 (ubiquitin-like protein HUB1): involved in, IPI with SNU66 PMID:15620657; IBA; ISO PMID:15620657
- IST3 (U2 snRNP complex subunit IST3): involved in, IDA PMID:15565172; NAS PMID:16618970; NAS PMID:23742842; IEA; 1 more
- ISY1 (Isy1p): involved in, NAS PMID:16357217; NAS PMID:23742842
- LEA1 (U2 snRNP complex subunit LEA1): involved in, NAS PMID:16618970; NAS PMID:23742842; IMP PMID:9799242; IEA; 1 more
- LIN1 (U5 snRNP complex subunit LIN1): involved in, NAS PMID:11720284
- LSM2 (Sm-like protein LSM2): involved in, IDA PMID:10377396; IPI PMID:10377396; IMP PMID:10428970; NAS PMID:11720284; 1 more
- LSM3 (U4/U6-U5 snRNP complex subunit LSM3): involved in, IPI PMID:10377396; IMP PMID:10428970; NAS PMID:11720284; IEA; 1 more
- LSM4 (U6 snRNA complex subunit LSM4): involved in, IPI PMID:10377396; IMP PMID:10428970; NAS PMID:11720284; IEA
- LSM5 (RNA-binding protein LSM5): involved in, IPI PMID:10377396; IMP PMID:10428970; NAS PMID:11720284; IBA
- LSM6 (U4/U6-U5 snRNP complex subunit LSM6): involved in, IPI PMID:10377396; IMP PMID:10428970; NAS PMID:11720284; IEA; 1 more
- LSM7 (Sm-like protein LSM7): involved in, IPI PMID:10377396; IMP PMID:10428970; IMP PMID:11333229; NAS PMID:11720284; 1 more
- LSM8 (U4/U6-U5 snRNP complex subunit LSM8): involved in, IPI PMID:10377396; IMP PMID:10428970; NAS PMID:11720284; IEA; 1 more
- LSR1 (ncRNA): involved in, IGI with ECM2 PMID:11158289
- LUC7 (Luc7p): involved in, NAS PMID:9150140
- MRN1 (Mrn1p): involved in, IGI with PRP22 PMID:23028530; IGI with SNT309 PMID:23028530; IGI with PRP4 PMID:23028530; IBA
- MSL1 (U2 snRNP complex subunit MSL1): involved in, NAS PMID:16618970; NAS PMID:23742842; IMP PMID:9799242
- MSL5 (mRNA splicing protein MSL5): involved in, IMP PMID:18375978; NAS PMID:9150140; IDA PMID:9182766; IEA
- MUD1 (Mud1p): involved in, IGI with SNR19 PMID:8449403; NAS PMID:9150140; IBA
- MUD2 (Mud2p): involved in, IMP PMID:18375978; NAS PMID:9150140
- NAM8 (Nam8p): involved in, IPI with SNP1, SNU56, SMD1, SMD3 PMID:10072386; NAS PMID:9150140
- NPL3 (mRNA-binding protein NPL3): involved in, IGI with NAM8 PMID:19061647; IGI with CUS2 PMID:19061647; IGI with SNU66 PMID:19061647; IGI with LEA1 PMID:19061647; 1 more
- NTC20 (Ntc20p): involved in, IGI with ISY1 PMID:11018040; NAS PMID:16357217; NAS PMID:23742842
- PML1 (Pml1p): involved in, IDA PMID:15565172; NAS PMID:16618970; IBA
- PRP11 (spliceosome assembly protein PRP11): involved in, NAS PMID:16618970; NAS PMID:23742842
- PRP16 (DEAH-box RNA helicase PRP16): involved in, IBA; IEA
- PRP18 (mRNA splicing protein PRP18): involved in, IMP PMID:12403466
- PRP19 (E3 ubiquitin-protein ligase PRP19): involved in, NAS PMID:16357217; NAS PMID:23742842; IEA; IBA
- PRP2 (DEAH-box RNA-dependent ATPase PRP2): involved in, IEA
- PRP21 (Prp21p): involved in, NAS PMID:16618970; NAS PMID:23742842; IDA PMID:8969185
- PRP22 (DEAH-box ATP-dependent RNA helicase PRP22): involved in, NAS PMID:23742842; IEA; IBA
- PRP24 (U6 snRNP complex subunit PRP24): involved in, NAS PMID:11720284
- PRP28 (mRNA splicing protein PRP28): involved in, NAS PMID:11720284; IBA
- PRP3 (U4/U6-U5 snRNP complex subunit PRP3): involved in, NAS PMID:11720284; IEA; IBA
- PRP31 (U4/U6-U5 snRNP complex subunit PRP31): involved in, NAS PMID:11720284; IEA; IBA
- PRP38 (U4/U6-U5 snRNP complex subunit PRP38): involved in, NAS PMID:11720284; IBA
- PRP39 (Prp39p): involved in, NAS PMID:9150140
- PRP4 (U4/U6-U5 snRNP complex subunit PRP4): involved in, NAS PMID:11720284
- PRP40 (snoRNA-splicing protein PRP40): involved in, IDA PMID:8622699; NAS PMID:9150140; IBA
- PRP42 (mRNA splicing protein PRP42): involved in, NAS PMID:9150140; IMP PMID:9418882
- PRP45 (mRNA splicing protein PRP45): involved in, NAS PMID:23742842; IEA
- PRP46 (mRNA splicing protein PRP46): involved in, IMP PMID:12554883; NAS PMID:23742842; IEA; IBA
- PRP5 (DEAD-box RNA helicase PRP5): involved in, NAS PMID:9150140; IBA
- PRP6 (U4/U6-U5 snRNP complex subunit PRP6): involved in, NAS PMID:11720284; IMP PMID:2147224; IEA; IBA
- PRP8 (U4/U6-U5 snRNP complex subunit PRP8): involved in, NAS PMID:11720284; NAS PMID:23742842; IEA
- PRP9 (SF3a splicing factor complex subunit PRP9): involved in, NAS PMID:16618970; IMP PMID:2147224; NAS PMID:23742842; IDA PMID:8969185; 1 more
- RAT1 (ssRNA exonuclease RAT1): acts upstream of or within, IMP PMID:33978753
- RDS3 (U2 snRNP complex subunit RDS3): involved in, IGI with CLF1 PMID:12871902; IMP PMID:12871902; NAS PMID:15565172; IPI with IST3 PMID:16314500; 3 more
- RSE1 (U2 snRNP complex subunit RSE1): involved in, NAS PMID:15565172; IPI with IST3, RDS3 PMID:16314500; NAS PMID:16618970; NAS PMID:23742842; 2 more
- SAD1 (mRNA splicing protein SAD1): involved in, IDA PMID:10022888; NAS PMID:11720284
- SLU7 (mRNA splicing protein SLU7): involved in, NAS PMID:23742842; IEA
- SMB1 (mRNA splicing protein SMB1): involved in, IPI PMID:10377396; NAS PMID:11720284; NAS PMID:16618970; NAS PMID:23742842; 3 more
- SMD1 (mRNA splicing protein SMD1): involved in, IPI with NAM8, SNP1, SNU56, SMD3 PMID:10072386; IPI PMID:10377396; NAS PMID:11720284; NAS PMID:16618970; 3 more
- SMD2 (mRNA splicing protein SMD2): involved in, IPI PMID:10377396; NAS PMID:11720284; NAS PMID:16618970; NAS PMID:23742842; 2 more
- SMD3 (mRNA splicing protein SMD3): involved in, IPI with NAM8, SNP1, SNU56, SMD1 PMID:10072386; IPI PMID:10377396; NAS PMID:11720284; NAS PMID:16618970; 2 more
- SME1 (mRNA splicing protein SME1): involved in, IPI PMID:10377396; NAS PMID:11720284; NAS PMID:16618970; IMP PMID:8918241; 2 more
- SMX2 (mRNA splicing protein SMX2): involved in, IPI PMID:10377396; NAS PMID:11720284; NAS PMID:16618970; NAS PMID:9150140; 2 more
- SMX3 (mRNA splicing protein SMX3): involved in, IC; IPI PMID:10377396; NAS PMID:11720284; NAS PMID:16618970; 4 more
- SNP1 (U1 snRNP complex subunit SNP1): involved in, IPI with NAM8, SNU56, SMD1, SMD3 PMID:10072386; NAS PMID:9150140; IBA
- SNR14 (ncRNA): involved in, TAS PMID:7862121
- SNR19 (ncRNA): involved in, IDA PMID:2440584
- SNR6 (ncRNA): involved in, IMP PMID:24196718
- SNR7-L (ncRNA): involved in, IMP PMID:3555841
- SNR7-S (ncRNA): involved in, IMP PMID:3555841
- SNT309 (Snt309p): involved in, NAS PMID:16357217; NAS PMID:23742842; IGI with PRP19 PMID:9528791; IMP PMID:9528791
- SNU114 (U5 snRNP GTPase SNU114): involved in, NAS PMID:11720284; NAS PMID:23742842; IMP PMID:9233818; IBA; 1 more
- SNU13 (RNA binding protein SNU13): involved in, IMP PMID:11720284; NAS PMID:11720284; IMP PMID:14730029; IBA
- SNU23 (U4/U6-U5 snRNP complex subunit SNU23): involved in, IMP PMID:10449419; IMP PMID:11720284; NAS PMID:11720284; IEA; 1 more
- SNU56 (Snu56p): involved in, IPI with NAM8, SNP1, SMD1, SMD3 PMID:10072386; NAS PMID:9150140; IEA
- SNU66 (U4/U6-U5 snRNP complex subunit SNU66): involved in, IMP PMID:10449419; IMP PMID:11720284; NAS PMID:11720284; IEA
- SNU71 (Snu71p): involved in, NAS PMID:9150140; IDA PMID:9630245
- SPP2 (spliceosome ATPase-activating subunit SPP2): involved in, NAS PMID:23742842; IMP PMID:7493316; IEA
- SPP381 (U4/U6-U5 snRNP complex subunit SPP381): involved in, IMP PMID:10449419; NAS PMID:11720284; IMP PMID:9858581
- SPP382 (mRNA splicing protein SPP382): involved in, IEA
- SQS1 (Sqs1p): involved in, IGI with SPP382 PMID:16945917
- STO1 (Sto1p): involved in, IPI with NAM8, SNP1, SNU56, SMD1 PMID:10072386; IDA PMID:8811086
- SUB2 (ATP-dependent RNA helicase SUB2): involved in, IMP PMID:11156602; IBA
- SWT21 (Swt21p): involved in, IMP PMID:19451230
- SYF1 (mRNA splicing protein SYF1): involved in, NAS PMID:16357217; NAS PMID:23742842; IEA; IBA
- SYF2 (Syf2p): involved in, IMP PMID:11105756; NAS PMID:16357217; NAS PMID:23742842
- THP3 (Thp3p): involved in, IMP PMID:19061648
- USA1 (Usa1p): involved in, IPI with SNP1 PMID:11425851
- YHC1 (Yhc1p): involved in, IPI with NAM8, SNP1, SNU56, SMD1 PMID:10072386; NAS PMID:9150140; IEA
- YJR084W (uncharacterized protein): involved in, IMP PMID:19061648
- YJU2 (mRNA splicing protein YJU2): involved in, NAS PMID:23742842; IEA
- YSF3 (U2 snRNP complex subunit YSF3): involved in, NAS PMID:15565172; NAS PMID:16618970; IBA

Genes annotated directly: involved in, IBA (4):
RIM4 MAK31 FAL1 URN1

Complexes and other annotated entities (14):
- BBP-MUD2 branchpoint-binding complex: involved in, IMP PMID:18375978
- LSM2-8 complex: involved in, IPI PMID:10377396
- NineTeen complex: involved in, NAS PMID:16357217
- Nuclear cap-binding complex: involved in, IDA PMID:8811086
- PRP19-associated complex: acts upstream of or within, IDA PMID:12970570 | involved in, NAS PMID:23742842
- SF3B complex: involved in, NAS PMID:15565172
- Sm complex: involved in, IPI PMID:10377396
- Spliceosomal commitment complex: involved in, NAS PMID:9150140
- U2 small nuclear ribonucleoprotein complex: involved in, NAS PMID:16618970
- U4 small nuclear ribonucleoprotein complex: involved in, NAS PMID:11720284
- U4/U6 small nuclear ribonucleoprotein complex: involved in, NAS PMID:11720284
- U4/U6.U5 tri-small nuclear ribonucleoprotein complex: involved in, NAS PMID:11720284
- U5 small nuclear ribonucleoprotein complex: involved in, NAS PMID:11720284
- U6 small nuclear ribonucleoprotein complex: involved in, NAS PMID:11720284

Further genes annotated to more specific terms (11):
AAR2, BRR1, DBP2, DED1, EXO84, LOT5, NAB2, NTR2, PRP43, SKY1, SPT5
